H2AC15 (Homo sapiens): relations recorded in curated interaction databases

H2AC15 interacts with AATF (BioGRID) [PMID 33961781]; ABT1 (BioGRID) [PMID 33961781]; ADARB1 (BioGRID) [PMID 33961781]; AGPAT1 (BioGRID) [PMID 33961781]; AGRN (BioGRID) [PMID 29872149]; ANKHD1 (BioGRID) [PMID 33961781]; ANKRD55 (BioGRID) [PMID 33961781]; ANLN (BioGRID) [PMID 31586073]; ANP32E (BioGRID) [PMID 33961781]; APLF (IntAct/BioGRID) [PMID 26186194, 28514442, 33961781]; APOBEC3D (BioGRID) [PMID 33961781]; APOBEC3F (BioGRID) [PMID 33961781]; APPBP2 (IntAct/BioGRID) [PMID 25416956]; ARID5B (BioGRID) [PMID 33961781]; ARRB1 (IntAct/BioGRID) [PMID 17620599]; ASCC2 (BioGRID) [PMID 33961781]; AURKB (BioGRID) [PMID 31586073]; B3GNT2 (BioGRID) [PMID 33961781]; BAZ1B (BioGRID) [PMID 33961781]; BLM (BioGRID) [PMID 33961781]; BMI1 (IntAct/DIP) [PMID 21179169]; BMS1 (BioGRID) [PMID 33961781]; BRD7 (HPRD) [PMID 12489984]; BRPF1 (IntAct) [PMID 25281266]; BUD13 (BioGRID) [PMID 33961781].
H2AC15 interacts with C16orf87 (BioGRID) [PMID 33961781]; C1orf174 (BioGRID) [PMID 33961781]; CAND1 (BioGRID) [PMID 21145461]; CBX1 (BioGRID) [PMID 24981860]; CCAT1 (BioGRID) [PMID 34431227]; CCDC137 (BioGRID) [PMID 33961781]; CCDC86 (BioGRID) [PMID 33961781]; CCNF (BioGRID) [PMID 33729478]; CDKN2AIP (BioGRID) [PMID 33961781]; CDYL (BioGRID) [PMID 33961781]; CETN2 (BioGRID) [PMID 33961781]; CFDP1 (BioGRID) [PMID 33961781]; CHD1L (BioGRID) [PMID 33961781]; CHD4 (BioGRID) [PMID 32744500]; CHERP (BioGRID) [PMID 33961781]; CHMP4B (BioGRID) [PMID 31586073]; CIT (BioGRID) [PMID 31586073]; CLEC3A (BioGRID) [PMID 33961781]; CMSS1 (BioGRID) [PMID 33961781]; CNBP (BioGRID) [PMID 33961781]; COASY (IntAct/BioGRID) [PMID 26186194, 28514442]; COPS5 (BioGRID) [PMID 21145461]; COQ6 (BioGRID) [PMID 33961781]; CRAMP1 (BioGRID) [PMID 33961781]; CRP (HPRD) [PMID 1989977].
H2AC15 interacts with CRY1 (IntAct) [PMID 23133559]; CTCF (BioGRID) [PMID 33961781]; CUL1 (BioGRID) [PMID 21145461]; CUL4A (BioGRID) [PMID 21145461]; CUL4B (BioGRID) [PMID 21145461]; CUL5 (BioGRID) [PMID 21145461]; DAP3 (BioGRID) [PMID 33961781]; DAW1 (BioGRID) [PMID 24981860]; DDX10 (BioGRID) [PMID 33961781]; DDX21 (BioGRID) [PMID 33961781]; DDX24 (BioGRID) [PMID 33961781]; DDX27 (BioGRID) [PMID 33961781]; DDX31 (BioGRID) [PMID 33961781]; DDX3X (IntAct) [PMID 22810585]; DDX50 (BioGRID) [PMID 33961781]; DDX54 (BioGRID) [PMID 33961781]; DDX55 (BioGRID) [PMID 33961781]; DDX56 (BioGRID) [PMID 33961781]; DGKZ (BioGRID) [PMID 33961781]; DHX30 (BioGRID) [PMID 33961781]; DHX36 (BioGRID) [PMID 33961781]; DHX57 (BioGRID) [PMID 33961781]; DIS3L2 (BioGRID) [PMID 33961781]; DKC1 (BioGRID) [PMID 33961781]; DNAJC2 (IntAct/DIP) [PMID 21179169].
H2AC15 interacts with E2F1 (BIND) [PMID 12808131]; E4F1 (IntAct/BioGRID) [PMID 28514442]; ECT2 (BioGRID) [PMID 31586073]; EED (IntAct/DIP) [PMID 21179169]; EHMT1 (BioGRID) [PMID 33961781]; EHMT2 (BioGRID) [PMID 33961781]; EIF2AK2 (BioGRID) [PMID 33961781]; ELAVL2 (BioGRID) [PMID 33961781]; ELK4 (IntAct/BioGRID) [PMID 31980649]; EPB41L4B (BioGRID) [PMID 33961781]; EPB41L5 (BioGRID) [PMID 33961781]; ESR2 (BioGRID) [PMID 29509190]; EZH2 (IntAct/DIP) [PMID 21179169]; FAM111A (BioGRID) [PMID 33961781]; FAM120A (BioGRID) [PMID 33961781]; FARS2 (BioGRID) [PMID 33961781]; FGFBP1 (BioGRID) [PMID 33961781]; FTSJ3 (BioGRID) [PMID 33961781]; FYTTD1 (BioGRID) [PMID 33961781]; GADD45A (HPRD) [PMID 10022855]; GADD45GIP1 (BioGRID) [PMID 33961781]; GAR1 (BioGRID) [PMID 33961781]; GNL2 (BioGRID) [PMID 33961781]; GON4L (BioGRID) [PMID 33961781]; GOT1 (BioGRID) [PMID 33961781].
H2AC15 interacts with GPATCH4 (BioGRID) [PMID 33961781]; GPRC5B (BioGRID) [PMID 33961781]; GRWD1 (BioGRID) [PMID 29991511]; GTPBP4 (BioGRID) [PMID 33961781]; H1-1 (BioGRID) [PMID 33961781]; H1-6 (BioGRID) [PMID 33961781]; H1-7 (BioGRID) [PMID 33961781]; H1-8 (BioGRID) [PMID 33961781]; H2AB2 (BioGRID) [PMID 33961781]; H2AB3 (BioGRID) [PMID 33961781]; H2AC21 (BioGRID) [PMID 33961781]; H2AC4 (BioGRID) [PMID 33961781]; H2AC8 (BioGRID) [PMID 33961781]; H2AX (BioGRID) [PMID 33961781]; H2AZ1 (BioGRID) [PMID 33961781]; H2BC1 (IntAct/BioGRID) [PMID 26186194, 28514442, 33961781]; H2BC10 (IntAct/BioGRID) [PMID 24463511, 27462807, 33961781]; H2BC11 (BioGRID) [PMID 33961781]; H2BC12 (BioGRID) [PMID 33961781]; H2BC17 (BioGRID) [PMID 33961781]; H2BC26 (BioGRID) [PMID 33961781]; H2BC4 (IntAct/BioGRID) [PMID 24463511, 27462807, 33961781]; H2BC5 (BioGRID) [PMID 33961781]; H2BC6 (IntAct/BioGRID) [PMID 24463511, 27462807, 33961781]; H2BC7 (IntAct/BioGRID) [PMID 24463511, 27462807, 33961781].
H2AC15 interacts with H2BC8 (IntAct/BioGRID) [PMID 24463511, 27462807, 33961781]; H2BW1 (BioGRID) [PMID 33961781]; H3-3A (BioGRID) [PMID 33961781]; H3-3B (BioGRID) [PMID 33961781]; H3-7 (BioGRID) [PMID 33961781]; H3C1 (IntAct/BioGRID) [PMID 23319141, 24463511, 24981860, 28514442, 33961781]; H3C10 (IntAct/BioGRID) [PMID 23319141, 24463511, 24981860, 28514442, 33961781]; H3C11 (IntAct/BioGRID) [PMID 23319141, 24463511, 24981860, 28514442, 33961781]; H3C12 (IntAct/BioGRID) [PMID 23319141, 24463511, 24981860, 28514442, 33961781]; H3C2 (IntAct/BioGRID) [PMID 23319141, 24463511, 24981860, 28514442, 33961781]; H3C3 (IntAct/BioGRID) [PMID 23319141, 24463511, 24981860, 28514442, 33961781]; H3C4 (IntAct/BioGRID) [PMID 23319141, 24463511, 24981860, 28514442, 33961781]; H3C6 (IntAct/BioGRID) [PMID 23319141, 24463511, 24981860, 28514442, 33961781]; H3C7 (IntAct/BioGRID) [PMID 23319141, 24463511, 24981860, 28514442, 33961781]; H3C8 (IntAct/BioGRID) [PMID 23319141, 24463511, 24981860, 28514442, 33961781]; H4C1 (IntAct/BioGRID) [PMID 24463511, 33961781]; H4C11 (IntAct/BioGRID) [PMID 24463511, 33961781]; H4C12 (IntAct/BioGRID) [PMID 24463511, 33961781]; H4C13 (IntAct/BioGRID) [PMID 24463511, 33961781]; H4C14 (IntAct/BioGRID) [PMID 24463511, 33961781]; H4C15 (IntAct/BioGRID) [PMID 24463511, 33961781]; H4C16 (IntAct/BioGRID) [PMID 24463511, 33961781]; H4C2 (IntAct/BioGRID) [PMID 24463511, 33961781]; H4C3 (IntAct/BioGRID) [PMID 24463511, 33961781]; H4C4 (IntAct/BioGRID) [PMID 24463511, 33961781].
H2AC15 interacts with H4C5 (IntAct/BioGRID) [PMID 24463511, 33961781]; H4C6 (IntAct/BioGRID) [PMID 24463511, 33961781]; H4C8 (IntAct/BioGRID) [PMID 24463511, 33961781]; H4C9 (IntAct/BioGRID) [PMID 24463511, 33961781]; HDAC1 (IntAct/DIP/BioGRID) [PMID 21179169, 24463511, 33961781]; HDAC6 (BioGRID) [PMID 35676659]; HELZ2 (BioGRID) [PMID 33961781]; HEXIM1 (BioGRID) [PMID 29845934]; HLTF (BioGRID) [PMID 33961781]; HMG20A (BioGRID) [PMID 33961781]; HMGA1 (BioGRID) [PMID 33961781]; HMGN2 (IntAct/BioGRID) [PMID 24981860, 28514442]; HMGN4 (BioGRID) [PMID 33961781]; HNRNPC (BioGRID) [PMID 24981860]; HNRNPD (BioGRID) [PMID 26318153]; HSD3B2 (IntAct/BioGRID) [PMID 28514442, 33961781]; HSPA1A (BioGRID) [PMID 32687490]; HSPA1B (BioGRID) [PMID 32687490]; HSPA5 (IntAct) [PMID 24463511]; HSPA7 (BioGRID) [PMID 32687490]; HSPA8 (IntAct) [PMID 24463511]; IL33 (IntAct) [PMID 18688256]; IL7R (BioGRID) [PMID 33961781]; ILF3 (BioGRID) [PMID 22751105]; IMP4 (BioGRID) [PMID 33961781].
H2AC15 interacts with IPO9 (BioGRID) [PMID 33961781]; ISCA2 (BioGRID) [PMID 33961781]; ITGA4 (BioGRID) [PMID 22623428]; KDELR2 (BioGRID) [PMID 33961781]; KIF14 (BioGRID) [PMID 31586073]; KIF20A (BioGRID) [PMID 31586073]; KIF23 (BioGRID) [PMID 31586073]; KMT5A (IntAct/BioGRID) [PMID 24981860]; KNOP1 (BioGRID) [PMID 33961781]; KPNA4 (IntAct) [PMID 22810585]; KRI1 (BioGRID) [PMID 33961781]; KRR1 (BioGRID) [PMID 33961781]; L2HGDH (BioGRID) [PMID 33961781]; LARP1 (BioGRID) [PMID 33961781]; LARP7 (BioGRID) [PMID 29845934, 33961781]; LENG1 (BioGRID) [PMID 33961781]; LIG3 (BioGRID) [PMID 33961781]; LIN28A (IntAct/BioGRID) [PMID 24981860, 34816099]; LTV1 (BioGRID) [PMID 33961781]; LZTS3 (BioGRID) [PMID 33961781]; MACROH2A1 (BioGRID) [PMID 33961781]; MAGEB10 (IntAct/BioGRID) [PMID 28514442, 33961781]; MAGEB2 (BioGRID) [PMID 33961781]; MAK16 (BioGRID) [PMID 33961781]; MAX (BIND) [PMID 12808131].
H2AC15 interacts with MCM2 (BioGRID) [PMID 25963833, 33961781]; MCM5 (BioGRID) [PMID 25963833]; MEPCE (BioGRID) [PMID 29845934]; MGMT (BioGRID) [PMID 16226712]; MIER1 (BioGRID) [PMID 33961781]; MIER3 (BioGRID) [PMID 33961781]; MKRN4P (BioGRID) [PMID 33961781]; MME (IntAct/BioGRID) [PMID 17342744]; MMS22L (BioGRID) [PMID 33961781]; MOV10 (BioGRID) [PMID 33961781]; MRPL13 (BioGRID) [PMID 33961781]; MRPL15 (BioGRID) [PMID 33961781]; MRPL17 (BioGRID) [PMID 33961781]; MRPL27 (BioGRID) [PMID 33961781]; MRPL28 (BioGRID) [PMID 33961781]; MRPL3 (BioGRID) [PMID 33961781]; MRPL40 (BioGRID) [PMID 33961781]; MRPL47 (BioGRID) [PMID 33961781]; MRPL48 (BioGRID) [PMID 33961781]; MRPL9 (BioGRID) [PMID 33961781]; MRPS10 (BioGRID) [PMID 33961781]; MRPS11 (BioGRID) [PMID 33961781]; MRPS15 (BioGRID) [PMID 33961781]; MRPS18B (BioGRID) [PMID 33961781]; MRPS18C (BioGRID) [PMID 33961781].
H2AC15 interacts with MRPS24 (BioGRID) [PMID 33961781]; MRPS25 (BioGRID) [PMID 33961781]; MRPS26 (BioGRID) [PMID 33961781]; MRPS27 (BioGRID) [PMID 33961781]; MRPS31 (BioGRID) [PMID 33961781]; MRPS33 (BioGRID) [PMID 33961781]; MRPS35 (BioGRID) [PMID 33961781]; MRPS5 (BioGRID) [PMID 33961781]; MRPS7 (BioGRID) [PMID 33961781]; MRPS9 (BioGRID) [PMID 33961781]; MTRR (BioGRID) [PMID 22863883]; MYBBP1A (BioGRID) [PMID 33961781]; MYC (BIND/BioGRID) [PMID 12808131, 36424410]; NAP1L1 (IntAct/BioGRID) [PMID 24463511, 26186194, 33961781]; NAP1L4 (IntAct/BioGRID) [PMID 24463511, 33961781]; NAT10 (BioGRID) [PMID 33961781]; NCL (BioGRID) [PMID 33961781]; NEDD8 (BioGRID) [PMID 21145461]; NEIL1 (BioGRID) [PMID 33961781]; NEK4 (IntAct/BioGRID) [PMID 25798074]; NGDN (BioGRID) [PMID 33961781]; NIFK (BioGRID) [PMID 33961781]; NIP7 (BioGRID) [PMID 33961781]; NKRF (BioGRID) [PMID 33961781]; NOC2L (BioGRID) [PMID 33961781].
H2AC15 interacts with NOC3L (BioGRID) [PMID 33961781]; NOC4L (BioGRID) [PMID 33961781]; NOL10 (BioGRID) [PMID 33961781]; NOP14 (BioGRID) [PMID 33961781]; NOP16 (BioGRID) [PMID 33961781]; NOTCH2NLA (IntAct/BioGRID) [PMID 25416956]; NPM3 (BioGRID) [PMID 33961781]; NSA2 (BioGRID) [PMID 33961781]; NSD2 (BioGRID) [PMID 31248990]; OASL (BioGRID) [PMID 33961781]; PABPC1 (BioGRID) [PMID 24981860]; PAGE4 (BioGRID) [PMID 32698014]; PAK1IP1 (BioGRID) [PMID 33961781]; PARN (BioGRID) [PMID 33961781]; PARP1 (IntAct/BioGRID) [PMID 24463511, 33961781]; PARP2 (BioGRID) [PMID 33961781]; PCGF1 (BioGRID) [PMID 26687479]; PELP1 (BioGRID) [PMID 33961781]; PHF14 (BioGRID) [PMID 33961781]; PHF6 (BioGRID) [PMID 33961781]; PINK1 (BioGRID) [PMID 31300519]; PIP5K1A (BioGRID) [PMID 33961781]; POLB (IntAct/BioGRID) [PMID 26186194, 28514442, 33961781]; POLR1G (BioGRID) [PMID 34079125]; POP1 (BioGRID) [PMID 33961781].
H2AC15 interacts with POU4F3 (BioGRID) [PMID 33961781]; PPAN (BioGRID) [PMID 33961781]; PPM1B (BioGRID) [PMID 33961781]; PPM1G (BioGRID) [PMID 33961781]; PPP1R15A (IntAct) [PMID 29109149]; PPP2R2B (BioGRID) [PMID 33961781]; PRC1 (BioGRID) [PMID 31586073]; PRDM15 (BioGRID) [PMID 33961781]; PRKCB (IntAct/BioGRID) [PMID 31980649]; PRKDC (IntAct) [PMID 24463511]; PRKN (BioGRID) [PMID 35256949]; PRKRA (BioGRID) [PMID 33961781]; PRP4K (BioGRID) [PMID 33961781]; PTCD1 (BioGRID) [PMID 33961781]; PTCD3 (BioGRID) [PMID 33961781]; PURA (BioGRID) [PMID 33961781]; RAB11B (IntAct/BioGRID) [PMID 26186194, 28514442]; RALY (BioGRID) [PMID 24981860]; RBM19 (BioGRID) [PMID 33961781]; RBM28 (BioGRID) [PMID 33961781]; RBM34 (IntAct/BioGRID) [PMID 28514442, 33961781]; RCHY1 (BioGRID) [PMID 34091597]; RIGI (BioGRID) [PMID 32513696]; RNF151 (BioGRID) [PMID 33961781]; RNF168 (BioGRID) [PMID 27462807].
H2AC15 interacts with RNF2 (IntAct/DIP) [PMID 21179169]; RPF1 (BioGRID) [PMID 33961781]; RPL13 (BioGRID) [PMID 33961781]; RPL13A (BioGRID) [PMID 33961781]; RPL17 (BioGRID) [PMID 33961781]; RPL23A (BioGRID) [PMID 33961781]; RPL26L1 (BioGRID) [PMID 24981860, 33961781]; RPL3 (BioGRID) [PMID 33961781]; RPL30 (BioGRID) [PMID 33961781]; RPL31 (BioGRID) [PMID 33961781]; RPL35 (BioGRID) [PMID 24981860, 33961781]; RPL35A (BioGRID) [PMID 24981860]; RPL36 (BioGRID) [PMID 24981860]; RPL36AL (BioGRID) [PMID 33961781]; RPL37A (BioGRID) [PMID 33961781]; RPL7A (BioGRID) [PMID 24981860, 33961781]; RPLP0 (BioGRID) [PMID 33961781]; RPLP2 (BioGRID) [PMID 24981860, 33961781]; RPS10 (BioGRID) [PMID 33961781]; RPS14 (BioGRID) [PMID 33961781]; RPS15 (BioGRID) [PMID 33961781]; RPS16 (BioGRID) [PMID 33961781]; RPS17 (BioGRID) [PMID 33961781]; RPS19 (BioGRID) [PMID 33961781]; RPS2 (BioGRID) [PMID 26186194, 33961781].
H2AC15 interacts with RPS20 (BioGRID) [PMID 33961781]; RPS28 (BioGRID) [PMID 33961781]; RPS3 (BioGRID) [PMID 33961781]; RPS3A (BioGRID) [PMID 33961781]; RPS4Y2 (BioGRID) [PMID 33961781]; RPS5 (BioGRID) [PMID 33961781]; RPSA (BioGRID) [PMID 33961781]; RRP12 (BioGRID) [PMID 33961781]; RSBN1 (BioGRID) [PMID 33961781]; RSL24D1 (BioGRID) [PMID 33961781]; RUVBL1 (IntAct) [PMID 24463511]; RUVBL2 (IntAct) [PMID 24463511]; RYBP (IntAct) [PMID 17070805]; S100A7 (BioGRID) [PMID 24981860]; S100A8 (BioGRID) [PMID 24981860]; S100A9 (BioGRID) [PMID 24981860]; SAP30 (HPRD) [PMID 9651585]; SART3 (IntAct/BioGRID) [PMID 28514442, 33961781]; SCAF1 (BioGRID) [PMID 33961781]; SDAD1 (BioGRID) [PMID 33961781]; SDC2 (IntAct/BioGRID) [PMID 28514442, 33961781]; SELENOH (BioGRID) [PMID 33961781]; SENP3 (BioGRID) [PMID 33961781]; SETD1A (BioGRID) [PMID 33961781]; SIK1 (BioGRID) [PMID 33961781].
H2AC15 interacts with SIRT6 (BioGRID) [PMID 26186194, 33961781]; SMARCA1 (BioGRID) [PMID 33961781]; SNRNP70 (IntAct/BioGRID) [PMID 28514442, 33961781]; SPATS2L (BioGRID) [PMID 33961781]; SPDL1 (BioGRID) [PMID 30258100]; SPIN2B (BioGRID) [PMID 26186194]; SRBD1 (BioGRID) [PMID 33961781]; SREK1 (BioGRID) [PMID 33961781]; SRFBP1 (BioGRID) [PMID 33961781]; SRP68 (BioGRID) [PMID 33961781]; SRP72 (BioGRID) [PMID 33961781]; SRSF1 (BioGRID) [PMID 33961781]; SRSF12 (BioGRID) [PMID 33961781]; SRSF4 (BioGRID) [PMID 33961781]; SRSF5 (BioGRID) [PMID 33961781]; SRSF6 (BioGRID) [PMID 33961781]; SS18L2 (BioGRID) [PMID 33961781]; SSBP2 (BioGRID) [PMID 33961781]; SSH1 (BioGRID) [PMID 33961781]; SSRP1 (IntAct/BioGRID) [PMID 24463511, 33961781]; STAU1 (BioGRID) [PMID 33961781]; STAU2 (BioGRID) [PMID 33961781]; SUPT16H (IntAct/BioGRID/HPRD) [PMID 18206970, 24463511, 33961781]; SURF6 (BioGRID) [PMID 33961781]; SYT16 (BioGRID) [PMID 33961781].
H2AC15 interacts with TAC3 (BioGRID) [PMID 33961781]; TAF1 (BIND) [PMID 12808131]; TBK1 (BioGRID) [PMID 37506885]; TECTB (BioGRID) [PMID 33961781]; TERF2IP (IntAct/BioGRID) [PMID 21044950]; TERT (IntAct) [PMID 33883742]; TEX10 (BioGRID) [PMID 33961781]; TFG (IntAct/BioGRID) [PMID 26186194, 28514442]; THAP12 (BioGRID) [PMID 33961781]; THAP3 (BioGRID) [PMID 33961781]; THAP7 (BioGRID) [PMID 26186194]; TOE1 (BioGRID) [PMID 33961781]; TONSL (BioGRID) [PMID 33961781]; TOP1 (IntAct) [PMID 24463511]; TP53BP1 (IntAct) [PMID 27462807]; TPX2 (BioGRID) [PMID 33961781]; TRA2A (IntAct/BioGRID) [PMID 26186194, 28514442, 33961781]; TRIM25 (BioGRID) [PMID 29117863]; TRIM29 (BioGRID) [PMID 26381412]; TRIM41 (BioGRID) [PMID 33961781]; TRIM67 (BioGRID) [PMID 36215168]; TSSK4 (BioGRID) [PMID 33961781]; TUBA8 (BioGRID) [PMID 33961781]; U2AF2 (IntAct/BioGRID) [PMID 28514442, 33961781]; U2SURP (BioGRID) [PMID 33961781].
H2AC15 interacts with UBB (IntAct) [PMID 27462807]; UBE2O (BioGRID) [PMID 33961781]; UFL1 (BioGRID) [PMID 32807901]; UTP18 (BioGRID) [PMID 33961781]; VIRMA (BioGRID) [PMID 29507755]; WIZ (BioGRID) [PMID 33961781]; WRAP53 (IntAct) [PMID 33883742]; XPC (IntAct/BioGRID) [PMID 28514442, 33961781]; XRCC1 (BioGRID) [PMID 33961781]; XRCC5 (IntAct) [PMID 24463511]; XRCC6 (IntAct) [PMID 24463511]; XRN1 (BioGRID) [PMID 33961781]; YBX1 (BioGRID) [PMID 33961781]; YBX2 (BioGRID) [PMID 33961781]; YBX3 (BioGRID) [PMID 33961781]; YTHDC2 (BioGRID) [PMID 33961781]; YWHAQ (BioGRID) [PMID 20618440]; YWHAZ (IntAct) [PMID 15161933, 20618440]; ZBTB11 (BioGRID) [PMID 33961781]; ZC3H3 (BioGRID) [PMID 33961781]; ZC3H8 (BioGRID) [PMID 33961781]; ZC3HAV1 (BioGRID) [PMID 33961781]; ZCCHC3 (BioGRID) [PMID 33961781]; ZCRB1 (BioGRID) [PMID 33961781]; ZNF2 (BioGRID) [PMID 33961781].
H2AC15 interacts with ZNF335 (IntAct) [PMID 19131338]; ZNF346 (BioGRID) [PMID 33961781]; ZNF768 (BioGRID) [PMID 33961781]; ZSCAN20 (IntAct/BioGRID) [PMID 26186194, 28514442, 33961781]; ZSCAN25 (BioGRID) [PMID 33961781].